# ablepharon macrostomia syndrome

Organism: Homo sapiens
Source: GenCC gene-disease validity submissions

Genes (1):
- TWIST2 (twist family bHLH transcription factor 2): strong (autosomal dominant, Labcorp Genetics (formerly Invitae)) PMID:26119818; supportive (autosomal dominant, Orphanet) PMID:26119818; definitive (autosomal dominant, G2P) PMID:26119818 PMID:27196381; strong (autosomal dominant, PanelApp Australia) PMID:20691403 PMID:21931173

Identifier: MONDO:0008693
